Gene set: PA-TU-8988T
Species: Homo sapiens
Database: Harmonizome dataset COSMIC Cell Line Gene CNV Profiles
Set type: cell line
Association: gene-cell line associations by copy number variation of gene across cell lines
Measurement: copy number variation by microarray

High copy number (2):
MIR4741, RBBP8

Low copy number (9):
- RHD (Rh blood group D antigen)
- SHISA6 (shisa family member 6)
- RFX3 (regulatory factor X3)
- MIR744 (microRNA 744)
- DNAH9 (dynein axonemal heavy chain 9)
- ZNF18 (zinc finger protein 18)
- ELAC1 (elaC ribonuclease Z 1)
- MAP2K4 (mitogen-activated protein kinase kinase 4)
- SMAD4 (SMAD family member 4)
